Organism: Drosophila melanogaster
Source: Gene Ontology annotations
Aspect: molecular function
Evidence codes: ISS sequence or structural similarity

Genes annotated directly (1):
- PGAP5 (Post-GPI attachment to proteins 5): enables, ISS

GO term: GPI-mannose ethanolamine phosphate phosphodiesterase activity
A phosphoric diester hydrolase activity that removes the ethanolamine phosphate from mannose 2 of a GPI anchor.
Identifier: GO:0062050
Parent terms: is a phosphoric diester hydrolase activity
